# 19695104-AF1-1

Organism: Homo sapiens
Source: Harmonizome dataset GeneSigDB Published Gene Signatures
Set type: PubMedID
Association: gene-PubMedID associations by PubMedID of publication reporting gene signature
Measurement: association by data aggregation

Genes (7):
- TP53 (tumor protein p53)
- CCNB2 (cyclin B2)
- CDK6 (cyclin dependent kinase 6)
- TRIM25 (tripartite motif containing 25)
- ESR1 (estrogen receptor 1)
- SMURF1 (SMAD specific E3 ubiquitin protein ligase 1)
- SFN (stratifin)

Study: PMID:19695104
Link: http://genesigdb.org/genesigdb/signaturedetail.jsp?signatureId=19695104-AF1-1
